# intestine smooth muscle contraction (GO:0014827)

Organism: Homo sapiens
Source: miEAA, GO Annotations indirect mature

microRNAs (13):
- hsa-miR-196b-5p
- hsa-miR-27b-5p
- hsa-miR-335-5p
- hsa-miR-489-3p
- hsa-miR-5003-3p
- hsa-miR-514a-3p
- hsa-miR-514b-3p
- hsa-miR-515-5p
- hsa-miR-519d-5p
- hsa-miR-519e-5p
- hsa-miR-556-5p
- hsa-miR-5695
- hsa-miR-6818-3p
